Organism: Homo sapiens
Source: miEAA, NPInter precursor

microRNAs (1):
- hsa-mir-320a

microRNA set: IVNS1ABP
